# nuclear receptor activity

Organism: Homo sapiens
Source: Gene Ontology annotations
Aspect: molecular function
Evidence codes: EXP inferred from experiment; IBA biological aspect of ancestor; IC inferred by curator; IDA direct assay; IEA electronic annotation; IGI genetic interaction; IMP mutant phenotype; ISS sequence or structural similarity; NAS non-traceable author statement; TAS traceable author statement

A DNA-binding transcription factor activity regulated by binding to a ligand that modulates the transcription of specific gene sets transcribed by RNA polymerase II. Nuclear receptor ligands are usually lipid-based (such as a steroid hormone) and the binding of the ligand to its receptor often occurs in the cytosol, which leads to its translocation to the nucleus.

Genes annotated directly (42):
- AHR (aryl hydrocarbon receptor): contributes to, IDA PMID:34521881 | enables, IDA PMID:10395741; EXP PMID:11259606; IDA (occurs in nucleus; directly positively regulates DNA-binding transcription factor activity) PMID:28602820; IDA PMID:32818467; 4 more
- AR (androgen receptor): enables, TAS PMID:15572661; IDA PMID:17277772; IDA PMID:19244107; IMP PMID:19345326; 5 more
- ARNT (aryl hydrocarbon receptor nuclear translocator): contributes to, IDA PMID:34521881; IEA
- ESR1 (estrogen receptor 1): enables, IDA (part of cellular response to estradiol stimulus) PMID:15831516; IMP (part of steroid hormone receptor signaling pathway) PMID:16645038; IGI with CCAR1 PMID:18722177; IC (part of steroid hormone receptor signaling pathway) PMID:22031296; 3 more
- ESR2 (estrogen receptor 2): enables, IDA (part of cellular response to estradiol stimulus) PMID:19126643; NAS PMID:9671811; IEA; IBA
- ESRRB (estrogen related receptor beta): enables, ISS; IBA
- ESRRG (estrogen related receptor gamma): enables, IEA; IBA
- HNF4A (hepatocyte nuclear factor 4 alpha): enables, IDA (has input fatty acid) PMID:12193589; IBA
- NKX3-1 (NK3 homeobox 1): enables, IDA PMID:19886863
- NR1D1 (nuclear receptor subfamily 1 group D member 1): enables, TAS PMID:8622974; IBA
- NR1D2 (nuclear receptor subfamily 1 group D member 2): enables, TAS PMID:7997240; IBA
- NR1H2 (nuclear receptor subfamily 1 group H member 2): enables, TAS PMID:7926814; IEA; IBA
- NR1H3 (nuclear receptor subfamily 1 group H member 3): enables, IDA PMID:19481530; TAS (has input ABCA1; occurs in macrophage; causally upstream of positive regulation of cholesterol efflux) PMID:24603323; TAS (has input ABCG1; occurs in macrophage; causally upstream of positive regulation of cholesterol efflux) PMID:24603323; TAS (has input ABCG5; occurs in macrophage; causally upstream of positive regulation of cholesterol efflux) PMID:24603323; 3 more
- NR1H4 (nuclear receptor subfamily 1 group H member 4): enables, TAS PMID:10334993; IDA PMID:27471003; IEA; IBA
- NR1I2 (nuclear receptor subfamily 1 group I member 2): enables, IDA PMID:12578355; IBA; IEA
- NR1I3 (nuclear receptor subfamily 1 group I member 3): enables, TAS PMID:8114692; IDA PMID:9783588; IEA; IBA
- NR2E3 (nuclear receptor subfamily 2 group E member 3): enables, TAS PMID:10220376; IBA
- NR2F2 (nuclear receptor subfamily 2 group F member 2): enables, IDA PMID:18798693; TAS PMID:1899293; IBA
- NR3C1 (nuclear receptor subfamily 3 group C member 1): enables, IDA PMID:17635946; IBA
- NR4A1 (nuclear receptor subfamily 4 group A member 1): enables, TAS PMID:2626032; IEA
- NR4A2 (nuclear receptor subfamily 4 group A member 2): enables, TAS PMID:16243425; IEA
- NR4A3 (nuclear receptor subfamily 4 group A member 3): enables, TAS PMID:8570200; IEA
- NR5A1 (nuclear receptor subfamily 5 group A member 1): enables, IDA (has input DGKQ) PMID:23610160; IDA PMID:8205615; IEA
- NR5A2 (nuclear receptor subfamily 5 group A member 2): enables, IDA PMID:15205472; TAS PMID:16271724; IDA PMID:18410128; IDA (causally upstream of bile acid metabolic process) PMID:21614002; 9 more
- PGR (progesterone receptor): enables, IDA (part of progesterone receptor signaling pathway; directly positively regulates transcription coactivator activity) PMID:10757795; IDA PMID:10757795; IDA (part of progesterone receptor signaling pathway; directly positively regulates transcription coactivator activity) PMID:9620806; IBA; 1 more
- PPARA (peroxisome proliferator activated receptor alpha): enables, IDA PMID:12955147; IDA PMID:19955185; TAS; IEA; 1 more
- PPARD (peroxisome proliferator activated receptor delta): enables, IDA PMID:12955147; IEA; IBA
- PPARG (peroxisome proliferator activated receptor gamma): enables, IDA PMID:10622252; IDA (part of peroxisome proliferator activated receptor signaling pathway) PMID:12955147; IDA PMID:16239304; IDA (has input FASLG; part of positive regulation of transcription by RNA polymerase II; part of positive regulation of apoptotic signaling pathway) PMID:18293083; 6 more
- RARA (retinoic acid receptor alpha): enables, IDA PMID:21131358; IDA (part of retinoic acid receptor signaling pathway) PMID:2825025; IEA; IBA
- RARB (retinoic acid receptor beta): enables, TAS PMID:2833708; IEA; IBA
- RARG (retinoic acid receptor gamma): enables, IEA; IBA
- RORA (RAR related orphan receptor A): enables, IEA; IBA
- RORB (RAR related orphan receptor B): enables, TAS PMID:7935491; IEA; IBA
- RORC (RAR related orphan receptor C): enables, TAS PMID:7811290; IEA; ISS (part of tolerance induction in gut-associated lymphoid tissue); ISS; 1 more
- RXRA (retinoid X receptor alpha): enables, TAS PMID:1310260; IDA (has input RBP2) PMID:1651173; IDA (has input ACSL3) PMID:20219900; IDA (part of cellular response to cholesterol; part of positive regulation of transcription by RNA polymerase II) PMID:25592151; 5 more
- RXRB (retinoid X receptor beta): enables, IDA PMID:1662118; IDA PMID:7990953; IBA
- RXRG (retinoid X receptor gamma): enables, TAS PMID:8034312; IBA; IEA
- SREBF1 (sterol regulatory element binding transcription factor 1): enables, IDA (has input DGKQ) PMID:23610160
- STAT3 (signal transducer and activator of transcription 3): enables, IDA PMID:17324931
- THRA (thyroid hormone receptor alpha): enables, IDA PMID:15466465; IDA (has input thyroid hormone) PMID:18052923; IDA PMID:8710870; IEA; 1 more
- THRB (thyroid hormone receptor beta): enables, IDA PMID:15466465; TAS PMID:1618799; IEA; IBA
- VDR (vitamin D receptor): enables, IDA (directly positively regulates transcription coactivator activity) PMID:10678179; IDA (part of response to bile acid) PMID:12016314; IDA (occurs in chromatin; directly positively regulates transcription coactivator activity) PMID:12016314; IDA (part of vitamin D receptor signaling pathway) PMID:16549446; 5 more

Genes annotated directly: enables, IBA (10):
- NR3C2 (nuclear receptor subfamily 3 group C member 2)
- HNF4G (hepatocyte nuclear factor 4 gamma)
- NR2C2 (nuclear receptor subfamily 2 group C member 2)
- ESRRA (estrogen related receptor alpha)
- NR2E1 (nuclear receptor subfamily 2 group E member 1)
- NR2F6 (nuclear receptor subfamily 2 group F member 6)
- NR6A1 (nuclear receptor subfamily 6 group A member 1)
- AHRR (aryl hydrocarbon receptor repressor)
- NR2F1 (nuclear receptor subfamily 2 group F member 1)
- NR2C1 (nuclear receptor subfamily 2 group C member 1)

Shown not to apply (1):
- AR : enables, IDA PMID:19244107

Complexes and other annotated entities (4):
- PXR-NCOA1 activated nuclear receptor complex: enables, NAS PMID:12909012
- RARalpha-NCOA2 activated retinoic acid receptor complex: enables, IDA PMID:9430642
- RXRalpha-NCOA2 activated retinoic acid receptor complex: enables, IDA PMID:9430642
- RXRalpha-PXR nuclear receptor complex: enables, NAS PMID:23602807

Further genes annotated to more specific terms (7):
PGRMC2, GPER1, OR51E2, PAQR8, PDE3A, ABHD2, PAQR7

Identifier: GO:0004879
Synonyms: ligand-activated sequence-specific DNA binding RNA polymerase II transcription factor activity; RNA polymerase II transcription factor activity, ligand-activated sequence-specific DNA binding
Parent terms: is a DNA-binding transcription factor activity, RNA polymerase II-specific; is a signaling receptor activity; is a ligand-modulated transcription factor activity
Child terms with annotated genes: nuclear steroid receptor activity (27); bile acid nuclear receptor activity (2)
